abdominal 7 ventral adult muscle precursor cell
Drosophila melanogaster, FlyBase phenotype annotations (phenotypic class, or the anatomical structure affected)

Any abdominal ventral adult muscle precursor cell (FBbt:00003251) that is part of some abdominal segment 7 (FBbt:00000028).

Identifier: FBbt:00003258
Synonyms: ventral adult muscle precursor cluster abdominal 7
Parent terms: is a abdominal ventral adult muscle precursor cell; part of abdominal segment 7

Genes whose perturbation gives this phenotype (1):
- numb (numb): numb<1> PMID:9428422
